Disease: frontotemporal dementia with motor neuron disease
Species: Homo sapiens
Database: GenCC gene-disease validity submissions
Identifier: MONDO:0017161

Genes (6):
- C9orf72 (C9orf72-SMCR8 complex subunit): supportive (autosomal dominant, Orphanet) PMID:23597030
- CHCHD10 (coiled-coil-helix-coiled-coil-helix domain containing 10): supportive (autosomal dominant, Orphanet) PMID:24934289
- SQSTM1 (sequestosome 1): supportive (autosomal dominant, Orphanet) PMID:24042580
- TARDBP (TAR DNA binding protein): supportive (autosomal dominant, Orphanet)
- TBK1 (TANK binding kinase 1): supportive (autosomal dominant, Orphanet) PMID:25803835
- VCP (valosin containing protein): supportive (autosomal dominant, Orphanet) PMID:21145000
